# TG(18:1(9Z)/14:1(9Z)/20:3n6)

Organism: Homo sapiens
Source: Harmonizome dataset HMDB Metabolites of Enzymes
Set type: metabolite
Association: protein-metabolite associations by manual literature curation
Measurement: association by literature curation

Genes (34):
- APOB (apolipoprotein B)
- PNLIPRP2 (pancreatic lipase related protein 2 (gene/pseudogene))
- CPT2 (carnitine palmitoyltransferase 2)
- MTTP (microsomal triglyceride transfer protein)
- LIPA (lipase A, lysosomal acid type)
- CETP (cholesteryl ester transfer protein)
- PLB1 (phospholipase B1)
- PNLIPRP1 (pancreatic lipase related protein 1)
- CD36 (CD36 molecule (CD36 blood group))
- APOC3 (apolipoprotein C3)
- CPT1B (carnitine palmitoyltransferase 1B)
- APOA1 (apolipoprotein A1)
- MOGAT3 (monoacylglycerol O-acyltransferase 3)
- LIPG (lipase G, endothelial type)
- DGAT2 (diacylglycerol O-acyltransferase 2)
- DGAT1 (diacylglycerol O-acyltransferase 1)
- PNPLA4 (patatin like domain 4, phospholipase and triacylglycerol lipase)
- LPL (lipoprotein lipase)
- PNLIP (pancreatic lipase)
- MOGAT1 (monoacylglycerol O-acyltransferase 1)
- MOGAT2 (monoacylglycerol O-acyltransferase 2)
- MGLL (monoglyceride lipase)
- LIPC (lipase C, hepatic type)
- CPT1A (carnitine palmitoyltransferase 1A)
- APOA4 (apolipoprotein A4)
- APOA5 (apolipoprotein A5)
- P4HB (prolyl 4-hydroxylase subunit beta)
- SLC27A1 (solute carrier family 27 member 1)
- CEL (carboxyl ester lipase)
- APOE (apolipoprotein E)
- PNPLA3 (patatin like domain 3, 1-acylglycerol-3-phosphate O-acyltransferase)
- LIPE (lipase E, hormone sensitive type)
- LIPF (lipase F, gastric type)
- CES1 (carboxylesterase 1)

Link: http://www.hmdb.ca/metabolites/HMDB49849
